Organism: Danio rerio
Source: Gene Ontology annotations
Aspect: biological process
Evidence codes: IBA biological aspect of ancestor; IEA electronic annotation

Genes annotated directly (3):
- aqp7 (aquaporin 7): involved in, IEA
- si:dkey-183c6.7 (si:dkey-183c6.7): involved in, IEA; IBA
- aqp10b (aquaporin 10b): involved in, IEA

GO term: urea transmembrane transport
The process in which urea, the water-soluble compound H2N-CO-NH2, is transported from one side of a membrane to the other by means of some agent such as a transporter or pore.
Identifier: GO:0071918
Synonyms: urea membrane transport
Parent terms: is a urea transport; is a transmembrane transport
